Gene list: ceroid
Organism: Homo sapiens
Source: Harmonizome dataset GeneRIF Biological Term Annotations
Set type: biological term
Association: gene-biological term associations from literature-supported statements describing functions of genes
Measurement: association by literature curation

Genes (17):
- AGER (advanced glycosylation end-product specific receptor)
- ATP13A2 (ATPase cation transporting 13A2)
- CLN3 (CLN3 lysosomal/endosomal transmembrane protein, battenin)
- CLN5 (CLN5 lysosomal BMP synthase)
- CLN6 (CLN6 transmembrane ER protein)
- CLN8 (CLN8 transmembrane ER and ERGIC protein)
- CLN9 (ceroid-lipofuscinosis, neuronal 9)
- CTSF (cathepsin F)
- DNAJC5 (DnaJ heat shock protein family (Hsp40) member C5)
- GAD2 (glutamate decarboxylase 2)
- MAPK13 (mitogen-activated protein kinase 13)
- MFSD8 (major facilitator superfamily domain containing 8)
- PPT1 (palmitoyl-protein thioesterase 1)
- RPS6KB1 (ribosomal protein S6 kinase B1)
- SOD2 (superoxide dismutase 2)
- TPP1 (tripeptidyl peptidase 1)
- TRPM1 (transient receptor potential cation channel subfamily M member 1)
